# Cebpe (CCAAT/enhancer binding protein epsilon)

Organism: Mus musculus
Source: ChIP-Atlas target genes
Method: ChIP-seq peaks within 1 kb of the transcription start site, averaged over public experiments; at most 1,000 genes are listed

Genes ranked by mean peak score (1000):
Ppm1f, Atp1a3, Rbm39, Nfe2, Prmt3, Pdss1, Stk25, Atp6v1f, Serpini1, Pdcd10, Ikzf5, Acadsb, Stk40, Pi16, Kifc1, Pcf11, Tank, Mpc2, Dcaf6, Rad23b, Xrcc1, Rab11fip1, S100a8, Ier2, Hal,
Slc15a3, Exoc3, Slc12a3, Mctp1, Cep295, Atf4, Arl11, Man1b1, Sorbs1, Pram1, Zfp750, Fut7, Spty2d1, Ctbs, Sdf4, B3galt6, Pcnp, Zzef1, E4f1, Cyb5d2, Uvssa, Mmp8, Ssu72, Knl1, Chac1,
Qtrt2, Ccdc191, Mis18bp1, Il6ra, Unc13d, Ogfod1, Nudt21, Rasgrp2, Prune1, Mindy1, Dars2, Lgals3, Retreg1, Cd320, Tnfsf14, Timm8b, Sdhd, Dnpep, Fnbp4, H2aj, Etf1, Cars1, Fancl, Zfp740, Pdap1,
Bud31, Taco1, Cotl1, Atp7b, Alg11, Ubn1, Glyr1, Psmb3, Mocos, Prepl, Camkmt, Pira7, Pira6, Pira4, Pira11, Gm14548, Bacc1, Kiz, Gosr1, Fip1l1, Ccdc77, Arhgap24, Fgd3, Pex16, Rab44,
Rab7, Tnfaip6, Trappc1, Cntrob, Tmem154, Yars1, S100pbp, Pglyrp1, Xtbd1, Vrk1, Hp, Slc16a6, Arsg, Rpia, Mideas, Spi1, Eid2b, Kifc5b, Ndrg1, Zbtb44, Paqr7, Srsf2, Mfsd11, Ap5s1, S100a9,
Herpud1, Prmt5, Hnrnpa2b1, Cbx3, Gtf2f1, Slc35e3, Pitpnb, Slc20a1, Hspa4, Cox19, Zmat5, Uqcr10, Atxn2l, C5ar2, Orai2, Got1, Cstf2t, Coq5, Nars1, Tex261, Abhd11, Irf2, Tssk6, Ndufa13, Tmco6,
Tsnaxip1, Ranbp10, Acp2, Nat10, Abcf2, Pycr1, Tal1, Pnkp, Hsd17b7, Aldh3a2, Bms1, Eif1, Uqcrfs1, Dock2, Sars1, Mgst1, Becn1, Sf3b2, Tomm6, Hmox1, Amz2, Arid3a, Eif4a1, Ltbr, Tmem33,
Nin, Lnpep, Glipr1, Naxd, Usp2, Ndufs7, Dedd2, Ttll13, Atg16l1, Chst12, Ccdc180, Kat7, Etfrf1, Dnai7, Nlrp12, Zup1, E2f8, Mettl23, Zkscan6, Mrpl55, Mia2, Suco, Ahi1, Ifngr2, Rnf149,
Lonrf1, Ppp1r11, Cyp4f18, Trem3, Vps4b, Slc7a11, Ppp1r15b, Pabpc1, Mocs1, Fdxr, Wdr90, Dram1, Klhdc10, Faf1, Iars1, Prss21, Plekhg2, Ppp2r5a, Ddb2, Gpr146, Ptcd1, Cpsf4, Csnk1d, Zfand2b, Ccp110,
Tmem50b, Cnpy3, Casc3, Cd2bp2, Map3k8, Optn, Tarm1, Rab5if, Dclre1c, Dhrs9, Eif2s2, Zrsr2-ps1, Commd1, Sarnp, Ormdl2, Tpcn1, Mon1b, Drc10, Dnajb9, Leng9, Lman2, Ndst1, Ccdc97, Armc5, Zfp696,
Slc1a4, Samhd1, Sell, Plek, Gid8, Dido1, Ccni, Trem1, Apba3, 4930438A08Rik, Psmb2, Spns1, Il1rn, Irak3, Clec4e, Arid5a, Inpp5k, Arhgef1, Dtx4, Alkbh5, Chd1, AB124611, Esrra, Mthfr, Clcn6,
Rab30, Cyp51, Exoc6, Card9, Ikzf1, Canx, Phf14, Coxfa4, Sacm1l, Lztfl1, Cyth1, Ccng2, Rc3h2, Mcm3, Orm1, Tcf25, Ssr3, Nfkbiz, Thoc6, Hcfc1r1, Dynlt2b, Nsun4, Neil1, Rad21, Fes,
Fam111a, Rnf20, Pstpip1, Prr13, Msmo1, Tti2, Ogt, Edem2, Hsd17b8, 2010109A12Rik, Mad2l1, Rabgef1, Gpat3, Gm527, Tcta, Rhoa, Ilf2, Vkorc1l1, Hspa14, Cdnf, Pilrb1, Sh3bgrl3, Apbb1ip, Inpp4a, Gba1,
Dnmt3l, Gabbr1, Hnrnph1, Hexim1, Hnrnpf, Ccdc62, Nfkbil1, Atp6v1g2, Sirpa, Nat9, Nisch, Tmem208, Fbxl9, Tpmt, Kdm1b, Ano10, Stx6, Aacs, Ttll11, Tuba1c, Camp, 4833420G17Rik, Acss2, Trf, Map4k2,
Arhgap45, Tinagl1, Hook2, Slc38a10, Ripor2, Dcaf11, Ruvbl2, Gys1, Naa35, Tmem41b, Slc31a1, Fkbp15, Sephs2, Ttll1, Hmbs, Erc1, Itgal, Slc35e1, Srsf5, Csde1, Septin2, Hdlbp, Ggnbp2, Nup35, Armc1,
Dus1l, Gtpbp4, Mea1, Klhdc3, Nnt, Clp1, Letm2, Ifitm6, Vti1b, Lrsam1, Prkag2, Sumo1, Xrcc6, Desi1, Sftpb, Zcchc2, C130050O18Rik, Lcp1, Lrrc63, Ecpas, Sos2, Fam110a, Abhd17a, Ddit3, Gcc1,
Nek9, H2ac19, H2ac18, Rasal2, Top1, Mad2l2, Lcor, Prkag1, Gpr157, Flot1, Cnot8, Smg8, Mcemp1, Akap8, Rgs19, Wfdc21, Tecpr1, Gapdh, Ltf, Ovgp1, Tnpo1, Patl1, Dynlt2a2, Dynlt2a3, Isg20,
Slc8b1, Tcte3, Dnase2b, Fam174c, Gng7, Tlr6, Hmgn2, Cdk19, Prdx6, Arl14, Baz1b, Bcl10, Hyou1, Cks2, Slc11a1, C9orf72, Lclat1, Arap3, Zfc3h1, Thap2, Mgam, Incenp, Soat2, Ppp6r3, Zfp672,
Sh3bp5l, Trim39, Rdh12, Mphosph10, Mcee, Slc38a2, M6pr, Dap3, Fth1, Ermardl1, Fbrs, Csf3r, Mllt11, Cdc42se1, Map3k3, Slc38a7, Yipf2, Timm29, Smc4, Ift80, Ing1, Hsd11b1, Tex22, Clcn3, Lrrc73,
Mff, Adgre1, Epn1, Smad6, Ctsl, Tfcp2, Trib3, Ggt1, Slc16a3, Ermard, Ermardl2, Tdrd3, Tm9sf4, Timm10b, Arfip2, Slc72a1, Per1, AI987944, Fosb, Nuf2, Msl1, Mthfd2, Rbks, Babam2, Cd82,
Gcnt2, Zfyve26, Rad51b, Sirpd, Ltv1, Arhgef4, Mark2, Tmem129, Tacc3, Mnt, Ift56, Axdnd1, Osm, Gcnt1, Slc16a14, Tprn, Fem1c, Zfand4, Trpm2, Tnk2, 2010315B03Rik, Arl14ep, Atp13a3, Usp36, D16Ertd472e,
Morf4l2, Spop, Pik3c2a, Hjurp, A730008H23Rik, Sphk2, Rpl18, Gsk3a, Ociad1, Tyrobp, Os9, Klhl24, Entpd5, Bbof1, Wdr41, Mthfd1l, Cep55, Snx27, Tnfsf13b, Slc40a1, Zfp35, Rtf2, Hltf, Tent5a, Mroh1,
Cd300lf, Nherf1, Aktip, Gm9222, Wdr7, Akt1, Epb41, Lmo4, Tbc1d15, Ftl1, Ddx24, Snx20, Slbp, Fbxo15, Fem1a, Camta1, Abca13, Tk2, Rps19, Primpol, Casp3, Adnp, Copg1, Chst11, Agfg2,
Tbc1d17, Akt1s1, Gpr35, Bmf, Scrib, B4galnt1, Fkbp3, Fam117b, Gon4l, Tatdn2, Cers2, Ube2m, Csf2rb, Trim56, Slc45a4, Mon1a, Dhx33, Rangap1, Nmt1, Pgk1, Kxd1, Ptgs2, Acad9, Pgs1, Dck,
Ccny, Hmgcl, Fbxo48, Gusb, Cactin, Ccdc22, Plk3, Rraga, Smarcb1, Wdr27, 1600012H06Rik, Slain2, Itprip, Tbrg1, Riox1, Rin3, Rpl9, Lias, Marchf1, Dbp, Clybl, Pcgf1, Mettl4, Spen, Dok3,
I830077J02Rik, Jdp2, Lrrc78, Kifbp, Txndc12, Btf3l4, Trib1, Lcn2, Srsf7, Mtmr4, Apmap, Arhgef18, Rab5b, Eif2b2, Atf7, Mtus1, Sec16a, Rhbdd1, Cct4, Kctd11, Bloc1s4, Rab40c, Slc2a3, Camkk2, Ankrd9,
Dhrs7b, Zfp566, Slc25a26, Dpagt1, Rassf5, Triobp, Tars1, Zfp207, Opa3, Litaf, Ccnh, Psen1, Bhlhe40, Pi4k2a, 9830107B12Rik, Gars1, Mfap1b, Abcd2, Nyx, Hmgb2, Pde2a, Klhl5, Tef, Entpd1, Kctd20,
Tollip, Fosl1, Hdac5, Tcf3, Itih5, Coasy, Nrdc, Tbp, Enkd1, 4933405L10Rik, Samd8, Hk2, Ppp2r5c, Ankle2, Asns, Chek1, Zswim9, Lig1, Csnk1g2, Ist1, Dstn, Evi5l, Lmbr1l, Gnl2, Baz2a,
Rpl30, Rnf166, Ctu2, Chrm1, Tnfaip3, Actr2, Tecr, Cyb5r4, Arrb2, Mxd1, Rabl3, Gtf2e1, Retnlg, Nab1, Chtop, Ap2b1, Rgs18, Gaa, Inpp4b, Idh1, Snapc2, Gm20346, Prpf4, Cdc26, Atrnl1,
Vhl, Ranbp2, Pilra, Prkx, Dvl2, Naa50, Dhrs7, Atp6v0a1, Chdh, Smim14, 9430038I01Rik, H4c14, Snrpd2, Qpctl, Zfp384, Odf2, Degs1, Tnfrsf1a, Emd, Gripap1, Ptafr, Gsk3b, C3, Adgrg3, Miip,
Fv1, Ccdc47, Igsf6, Ftsj1, Adcy10, AW549877, Calcrl, Slpi, Ubr4, Hnrnpa3, Eml2, Ccnd3, Zfp212, Nckap1l, Hmces, Ugt1a6b, Trim12a, Sem1, Arrb1, Ndufaf7, Cebpz, Slc3a2, Rpsa, Eef1a1, Ghitm,
Anln, Matcap2, Mxd4, Gnl3l, Klf5, Adap1, Cast, Zc3h14, Gmeb2, Gsr, Magoh, Lrrc61, Ufsp1, Zscan29, Yif1b, Mrps11, Mrpl46, Rab28, Aars1, Rpl22l1, Mks1, Zfp1, Lekr1, Rtn3, Rrp15,
Mapk14, Uap1, Hipk3, Map3k5, Fbxo11, Esco2, Vnn3, Mtmr12, Clint1, Inpp5f, Sp140, Irf2bp1, Ids, Slc26a6, Slc2a9, Tnfaip8, Mast3, Phc3, Tfpt, Prpf31, Hsd17b10, Ctse, Chi3l1, Pafah2, Uevld,
Hbp1, Atp6v1a, Ywhaz, Eif5a, Sh3glb1, Eef1g, Mbd6, Osbpl9, Ddx5, Parp6, Tbkbp1, Cdc14a, Zfp473, Vrk3, Wbp4, Elf1, Rffl, H3c7, H2bc9, Tcirg1, Rbm4, Ctdsp1, Foxn2, P2ry6, Mdm4,
Irf1, Gna15, Cmip, Spata32, Foxd4, Cdkn1b, Zfp830, Trim41, Cct6b, Mars1, Rpp14, Htd2, Csf2ra, Rogdi, Ubxn6, Impdh2, Cox6a1, Mynn, Tmem216, Snrk, Man2c1, Nemp1, Ttc24, D17H6S53E, Wdr5,
Nfatc3, Alg1, Sntb2, Cdk2ap2, Dgat2, Cep128, Nxt2, Irak2, Haus6, Hsp90aa1, Dock8, Nktr, Mdm2, Inpp5a, Taf8, Tmem175, Gak, Eif4ebp1, Lims1, Sirpb1b, Prdm4, Ptpre, Lsm4, Npr1, Zfp706,
Ncam1, Zfp397, Ctbp1, Unc45a, Proca1, Psmd5, N4bp2l1, Gpaa1, Tjp3, Pip5k1c, AI467606, Msrb1, Mtf1, Sat1, Topbp1, Srfbp1, Pank2, Serpina11, Slc17a5, Utp6, Szt2, Med8, Lsm11, Tmed4, Rpl3,
Ints3, Fam168a, Bcl6, Psmd4, Rpe, Trappc2b, Hcar2, Rpl27, Otud6b, Zdhhc13, Cers6, Oxnad1, Dph3, Flna, Gyg1, Wdfy2, Cops3, 0610030E20Rik, Olr1, Nfx1, Hbs1l, Cytip, Slc4a2, Cdk5, Zkscan8,
Ezr, Vamp8, Ints12, Gstcd, Itpripl2, Mrps23, H6pd, Strn, Tm6sf1, Nudt5, Cdc123, Klf6, Utp4, Derpc, Chtf8, Gas7, Pcnx3, Map3k11, Larp1, Tspo, Cep152, Plec, Slc30a6, Ric8a, Bet1l,
Ttc9c, Hnrnpul2, Hnrnpc, Pnpla8, Tpk1, Dennd4a, Ccrl2, Diaph2, Galnt3, Arhgdia, Brap, Acad10, Eloa, Tmub2, Aip, Hnrnpa1, Cbx5, Tbc1d20, Fyb1, Rnf40, Cfap119, BC049762, Pcmt1, Ebag9, E2f2
